nabumetone
Homo sapiens, DSigDB

Evidence: ChEMBL activity

Targets (2):
- CYP1A2 (cytochrome P450 family 1 subfamily A member 2): AC50 398.11 nM
- SMN1; SMN2: Potency 11220.2 nM; Potency 12589.3 nM
